Set: potentiates
Species: Homo sapiens
Database: Harmonizome dataset GeneRIF Biological Term Annotations
Set type: biological term
Association: gene-biological term associations from literature-supported statements describing functions of genes
Measurement: association by literature curation

Genes (268):
ACKR3, ADAP1, ADCY6, ADIPOQ, ADIPOR1, ADIPOR2, AFDN, AGO2, AKT1, ANGPT1, APBB2, APOE, APP, AR, ARRB1, ASNS, AURKB, BARD1, BCL2, BDKRB1, BID, BIRC2, BIRC5, BMP2, BRCA1,
C5AR1, CALR, CASP3, CASP8, CCL2, CCND1, CCR3, CD1D, CD4, CD40LG, CD80, CDKN1A, CFTR, CHEK1, CHRM1, CLCN5, CNTF, COL1A1, CPM, CREB1, CREBBP, CRH, CTNNB1, CTNNBIP1, CTSL,
CX3CL1, CXCL12, CXCL8, CXCR4, CYP2B6, CYP3A4, DDB2, DEFB4A, DIABLO, DKK1, DLL4, DRD1, DRD2, DRD3, EDN1, EGF, EGFR, EIF2AK2, EIF2B5, ELAC2, ELK1, ENAH, ENG, ENPP2, EP300,
EPAS1, ERBB2, ERBB3, ESR1, F2RL1, F3, FAS, FASLG, FGF1, FGFR2, FHL2, FKBP4, FSCN1, FUS, GATA1, GDF1, GEMIN5, GFI1B, GH1, GHR, GLI3, GP6, HBEGF, HDAC2, HIF1A,
HLA-A, HMGB2, HPSE, HRAS, HS6ST2, HSPA5, IAPP, ICAM1, IFNB1, IFNG, IFNLR1, IGF1R, IL10, IL13, IL1B, IL6, IL6R, INSR, ITGA6, JUN, JUNB, KAT2A, KLF11, KMT2A, KRAS,
LGALS9, LGR4, LGR5, LINGO1, LRRK2, MAP3K5, MAPK14, MAPK8, MAPT, MAVS, MCL1, MIR125A, MIR125B2, MIR132, MIR143, MIR145, MIR21, MIR365A, MMP14, MMP2, MMP9, MTSS1, MUC4, MYB, MYD88,
NCAM1, NCF4, NFATC2, NFKB1, NGF, NODAL, NONO, NOS2, NOS3, NOX4, NRDC, NRG1, ORAI1, OSM, P2RY12, PARP1, PAWR, PDGFA, PDLIM7, PELP1, PF4, PGR, PIN1, PLA2G2A, PLCB1,
PLCG1, PMAIP1, PON1, POU2F1, POU2F2, PPP1R1B, PPP3R2, PRKACA, PRKCE, PRTN3, PTGS2, PTK2, PTN, PTPN1, PXN, RAF1, RAPGEF3, RB1, RELA, RET, RETN, RHEB, RIC8A, ROCK1, RPS27A,
RPS6, RPS6KB1, RREB1, RSPO1, RUNX2, RUVBL1, RYR1, S100A4, SART3, SCN10A, SEMA4D, SERPIND1, SH2B1, SH3BP2, SLC22A4, SLC2A4, SMAD2, SMAD3, SMAD7, SMOC2, SMURF1, SOD1, SOS1, SOX4, SOX9,
SPRY2, SRA1, SRC, SRF, STAT1, STAT3, STAT5A, STIM1, SUMO1, TCF7L2, TDG, TEK, TFRC, TGFB1, TICAM2, TLR4, TNF, TNFSF10, TNFSF4, TNK1, TOP1, TP53, TP73, TRAF7, TRHR,
TRIB2, TRPC5, TRPV1, TSPY1, TTK, UBR5, VDAC1, VEGFA, WNK3, WNT1, WNT2, WNT5A, WNT7B, WT1, XAF1, XIAP, YBX1, ZNF282
